Phenotype: prothoracic unguis
Species: Drosophila melanogaster
Database: FlyBase phenotype annotations (phenotypic class, or the anatomical structure affected)
Description: Claw at the distal end of the prothoracic pretarsus of the prothoracic leg.
Identifier: FBbt:00004682
Synonyms: T1 claw
Parent terms: is a unguis; part of prothoracic pretarsus

Genes whose perturbation gives this phenotype (1):
- lz (lozenge): lz<n>; lz<ex>; lz<sl>; 2 more
